Organism: Homo sapiens
Source: Harmonizome dataset DisGeNET Gene-Disease Associations
Set type: disease
Association: gene-disease associations curated from genetic association studies
Measurement: genetic association by data aggregation from genome-wide association and other genetic association studies

Genes (9):
ATM, FAS, CD40, FASLG, TNFSF13B, BTK, ABO, DNMT3B, ZBTB24

Set: Humoral Immunodeficiency
Link: https://www.disgenet.org/browser/0/1/0/C1399819
